Organism: Homo sapiens
Source: Enrichr library Rummagene signatures
Set type: gene sets mined from supplementary tables of open-access papers
Resource: https://rummagene.com/

Labelled down (91):
- BRPF1 (bromodomain and PHD finger containing 1)
- NR2E3 (nuclear receptor subfamily 2 group E member 3)
- SYNGAP1 (synaptic Ras GTPase activating protein 1)
- PRDX6 (peroxiredoxin 6)
- LAMA2 (laminin subunit alpha 2)
- ZNF407 (zinc finger protein 407)
- SZT2 (SZT2 subunit of KICSTOR complex)
- ST3GAL6 (ST3 beta-galactoside alpha-2,3-sialyltransferase 6)
- HIVEP3 (HIVEP zinc finger 3)
- MGME1 (mitochondrial genome maintenance exonuclease 1)
- NLRC5 (NLR family CARD domain containing 5)
- KCNU1 (potassium calcium-activated channel subfamily U member 1)
- CRYBG3 (crystallin beta-gamma domain containing 3)
- BTNL2 (butyrophilin like 2)
- VIRMA (vir like m6A methyltransferase associated)
- HSP90AA4P (heat shock protein 90 alpha family class A member 4, pseudogene)
- KLHL17 (kelch like family member 17)
- NCKIPSD (NCK interacting protein with SH3 domain)
- SSBP3 (single stranded DNA binding protein 3)
- URB2 (URB2 ribosome biogenesis homolog)
- NEB (nebulin)
- XPOT (exportin for tRNA)
- EPHA2 (EPH receptor A2)
- ADGRL2 (adhesion G protein-coupled receptor L2)
- KLHDC1 (kelch domain containing 1)
- VPS13C (vacuolar protein sorting 13 homolog C)
- BLTP1 (bridge-like lipid transfer protein family member 1)
- RB1CC1 (RB1 inducible coiled-coil 1)
- ITSN1 (intersectin 1)
- BLNK (B cell linker)
- ESAM (endothelial cell adhesion molecule)
- PAQR9 (progestin and adipoQ receptor family member 9)
- BCAT1 (branched chain amino acid transaminase 1)
- TTC28 (tetratricopeptide repeat domain 28)
- NUP54 (nucleoporin 54)
- MKI67 (marker of proliferation Ki-67)
- TRH (thyrotropin releasing hormone)
- UFL1 (UFM1 specific ligase 1)
- NAP1L2 (nucleosome assembly protein 1 like 2)
- SHANK1 (SH3 and multiple ankyrin repeat domains 1)
- PHF7 (PHD finger protein 7)
- FLAD1 (flavin adenine dinucleotide synthetase 1)
- CUZD1 (CUB and zona pellucida like domains 1)
- NIPBL (NIPBL cohesin loading factor)
- SERPINI1 (serpin family I member 1)
- STAP2 (signal transducing adaptor family member 2)
- RASSF5 (Ras association domain family member 5)
- YTHDC1 (YTH N6-methyladenosine RNA binding protein C1)
- EPYC (epiphycan)
- TP53I13 (tumor protein p53 inducible protein 13)
- CNTN3 (contactin 3)
- TNRC18 (trinucleotide repeat containing 18)
- DLG2 (discs large MAGUK scaffold protein 2)
- PSPC1 (paraspeckle component 1)
- POGZ (pogo transposable element derived with ZNF domain)
- NUP214 (nucleoporin 214)
- KDM5C (lysine demethylase 5C)
- GTPBP3 (GTP binding protein 3, mitochondrial)
- ATG12 (autophagy related 12)
- GLIPR1L2 (GLIPR1 like 2)
- ZMYND11 (zinc finger MYND-type containing 11)
- ZDHHC5 (zDHHC palmitoyltransferase 5)
- HSPA8 (heat shock protein family A (Hsp70) member 8)
- DNAH9 (dynein axonemal heavy chain 9)
- PRRC2A (proline rich coiled-coil 2A)
- TMEM201 (transmembrane protein 201)
- RARG (retinoic acid receptor gamma)
- HSP90AA1 (heat shock protein 90 alpha family class A member 1)
- H1-4 (H1.4 linker histone, cluster member)
- TLK1 (tousled like kinase 1)
- CCDC39 (coiled-coil domain 39 molecular ruler complex subunit)
- ALMS1 (ALMS1 centrosome and basal body associated protein)
- DUOXA2 (dual oxidase maturation factor 2)
- TENM1 (teneurin transmembrane protein 1)
- PCDHAC2 (protocadherin alpha subfamily C, 2)
- PIK3C2B (phosphatidylinositol-4-phosphate 3-kinase catalytic subunit type 2 beta)
- MOV10 (Mov10 RNA helicase)
- DAGLB (diacylglycerol lipase beta)
- SMARCC2 (SWI/SNF related BAF chromatin remodeling complex subunit C2)
- DDHD2 (DDHD domain containing 2)
- TAF13 (TATA-box binding protein associated factor 13)
- MYH7B (myosin heavy chain 7B)
- XPR1 (xenotropic and polytropic retrovirus receptor 1)
- MARK4 (microtubule affinity regulating kinase 4)
- DPYD (dihydropyrimidine dehydrogenase)
- NIPAL3 (NIPA like domain containing 3)
- CLCN1 (chloride voltage-gated channel 1)
- MIF (macrophage migration inhibitory factor)
- MYH9 (myosin heavy chain 9)
- ZEB1 (zinc finger E-box binding homeobox 1)
- CELF2 (CUGBP Elav-like family member 2)

Gene list: PMC4872454-tp201630x8.xlsx-SCZ DN LGD-SCN2A
Study: PMC4872454
